Huntington Disease
Homo sapiens, Enrichr library GeDiPNet 2023

Set type: genes associated with a disease
Resource: http://gedipnet.bicnirrh.res.in/

Genes (26):
- MSANTD1 (Myb/SANT DNA binding domain containing 1)
- NRSN1 (neurensin 1)
- CNR1 (cannabinoid receptor 1)
- GRK4 (G protein-coupled receptor kinase 4)
- RNF4 (ring finger protein 4)
- SH3BP2 (SH3 domain binding protein 2)
- HTT-AS (HTT antisense RNA)
- ADGB (androglobin)
- GDNF (glial cell derived neurotrophic factor)
- RELN (reelin)
- ADD1 (adducin 1)
- AIFM1 (apoptosis inducing factor mitochondria associated 1)
- FAN1 (FANCD2 and FANCI associated nuclease 1)
- RCAN1 (regulator of calcineurin 1)
- GAP43 (growth associated protein 43)
- SLC2A3 (solute carrier family 2 member 3)
- OGG1 (8-oxoguanine DNA glycosylase)
- GAL (galanin and GMAP prepropeptide)
- SLC29A1 (solute carrier family 29 member 1 (Augustine blood group))
- DIABLO (diablo IAP-binding mitochondrial protein)
- HTT (huntingtin)
- MAOB (monoamine oxidase B)
- MAOA (monoamine oxidase A)
- IP6K2 (inositol hexakisphosphate kinase 2)
- RGS12 (regulator of G protein signaling 12)
- FAAH (fatty acid amide hydrolase)
